Granulocyte-macrophage colony-stimulating factor (CSF2)
Therapeutic Target Database, successful target

Gene: CSF2
Synonyms: Sargramostim; Molgramostin; GM-CSF; Colony-stimulating factor; CSF2; CSF
Class: Growth factor
Function: Cytokine that stimulates the growth and differentiation of hematopoietic precursor cells from various lineages, including granulocytes, macrophages, eosinophils and erythrocytes.

Drugs by highest clinical status
Approved: Talimogene Laherparepvec (modulator)
Phase 3: JX-594 (modulator)
Phase 2: Lenzilumab (antagonist); KB002/003 (modulator); GSK3196165; KB-003; MT203 (modulator); Mavrilimumab (antagonist); Cabiralizumab (antagonist)
Phase 1: Autologous melanoma cell vaccine (modulator); CDNA vaccine (modulator); CGTG-102 (modulator); MORAb-022
Terminated: RPK-739 (modulator)
Investigative: human monoclonal antibodies (GM-CSF) (modulator)
